Organism: Homo sapiens
Source: Harmonizome dataset COMPARTMENTS Text-mining Protein Localization Evidence Scores
Set type: cellular component
Association: protein-cellular component associations from automated text-mining of biomedical literature
Measurement: association by text-mining

Genes (39):
- NUP107 (nucleoporin 107)
- SEH1L (SEH1 like nucleoporin)
- AHCTF1 (AT-hook containing transcription factor 1)
- NUP85 (nucleoporin 85)
- NUP133 (nucleoporin 133)
- NUP43 (nucleoporin 43)
- NUP37 (nucleoporin 37)
- NUP160 (nucleoporin 160)
- CTDNEP1 (CTD nuclear envelope phosphatase 1)
- SARNP (SAP domain containing ribonucleoprotein)
- WRNIP1 (WRN helicase interacting protein 1)
- NXF1 (nuclear RNA export factor 1)
- SEC13 (SEC13 homolog, nuclear pore and COPII component)
- NMD3 (NMD3 ribosome export adaptor)
- NUP93 (nucleoporin 93)
- RTN1 (reticulon 1)
- NXT1 (nuclear transport factor 2 like export factor 1)
- EML1 (EMAP like 1)
- SENP1 (SUMO specific peptidase 1)
- TREX2 (three prime repair exonuclease 2)
- DDX5 (DEAD-box helicase 5)
- CETN2 (centrin 2)
- SUN1 (Sad1 and UNC84 domain containing 1)
- RANGAP1 (Ran GTPase activating protein 1)
- RGPD3 (RANBP2 like and GRIP domain containing 3)
- SUMO1 (small ubiquitin like modifier 1)
- CENPF (centromere protein F)
- NDC1 (NDC1 transmembrane nucleoporin)
- NUTF2 (nuclear transport factor 2)
- BUB3 (BUB3 mitotic checkpoint protein)
- RANBP2 (RAN binding protein 2)
- NUP98 (nucleoporin 98 and 96 precursor)
- WRN (WRN RecQ like helicase)
- RAN (RAN, member RAS oncogene family)
- CENPE (centromere protein E)
- ATR (ATR checkpoint kinase)
- PCLAF (PCNA clamp associated factor)
- MCM2 (minichromosome maintenance complex component 2)
- MCM7 (minichromosome maintenance complex component 7)

Gene set: nuclear pore outer ring
A subcomplex of the nuclear pore complex (NPC) that forms the outer rings of the core scaffold, a lattice-like structure that gives the NPC its shape and strength. In S. cerevisiae, the two outer rings each contain multiple copies of the following proteins: Nup133p, Nup120p, Nup145Cp, Nup85p, Nup84p, Seh1p, and Sec13p. In vertebrates, the two outer rings each contain multiple copies of the following proteins: Nup133, Nup160, Nup96, Nup75, Nup107, Seh1, Sec13, Nup43, Nup37, and ALADIN. Components are arranged in 8-fold symmetrical 'spokes' around the central transport channel. A single 'spoke', can be isolated and is sometimes referred to as the Nup84 complex (S. cerevisiae) or the Nup107-160 complex (vertebrates). (Gene Ontology, GO_0031080)
